Golgi trans cisterna
Sus scrofa, Gene Ontology annotations

The Golgi cisterna farthest from the endoplasmic reticulum; the final processing compartment through which proteins pass before exiting the Golgi apparatus; the compartment in which N-linked protein glycosylation is completed.

Identifier: GO:0000138
Parent terms: is a Golgi cisterna
Child terms with annotated genes: Golgi trans cisterna membrane (2)
Aspect: cellular component
Evidence codes: IBA biological aspect of ancestor; IEA electronic annotation

Genes annotated directly (3):
- HID1 (HID1 domain containing): is active in, IBA | located in, IEA
- SGMS1 (sphingomyelin synthase 1): located in, IEA
- YIPF6 (Yip1 domain family member 6): located in, IEA

Further genes annotated to more specific terms (1):
ST3GAL1
